familial partial lipodystrophy type 6
Drosophila melanogaster, Alliance of Genome Resources disease annotations

A familial partial lipodystrophy characterized by autosomal recessive inheritance that has material basis in mutation in the LIPE gene on chromosome 19q13.

Identifier: DOID:0070206
Synonyms: familial partial lipodystrophy associated with LIPE mutations; FPLD6; LIPE-related condition; LIPE-related familial partial lipodystrophy; LIPE-related FPLD
Parent terms: is a familial partial lipodystrophy; is a autosomal recessive disease
Evidence codes: IEA electronic annotation

Associated genes (1):
- Hsl (Hormone-sensitive lipase): implicated via orthology, IEA based on LIPE (Hsa)
